Tragelaphus oryx: curated Gene Ontology annotations
Source: UniProt-GOA
Evidence codes: ISS sequence or structural similarity

cytochrome-c oxidase activity (molecular function, GO:0004129)
- MT-CO3 (Cytochrome c oxidase subunit 3): enables, ISS

respiratory chain complex IV assembly (biological process, GO:0008535)
- MT-CO3: involved in, ISS

mitochondrial inner membrane (cellular component, GO:0005743)
- MT-CO3: located in, ISS
- MT-CYB (Cytochrome b): located in, ISS

respiratory chain complex IV (cellular component, GO:0045277)
- MT-CO3: part of, ISS
